# testis (part 11 of 12)

Organism: Mus musculus
Source: Alliance of Genome Resources curated wild-type expression
Aspect: anatomical structure

Genes expressed here, continued:
- Brsk1: (TS28, northern) PMID:19648910
- Mir211: (TS28, RT-PCR) PMID:17597072
- Gfra1: (TS28, immunohistochemistry) PMID:34686326; (TS27, RT-PCR) PMID:15689535; 4 more
- Kpna3: (TS23, western) PMID:17654710; (TS28, western) PMID:17654710; 2 more
- Grb10: (TS23, RNA in situ)
- Stim1: (TS28, RT-PCR) PMID:27399837
- Fpgs: (TS28, RT-PCR)
- Tpk1: (TS28, northern) PMID:10567383
- Zdhhc7: (TS23, RNA in situ)
- Greb1: (TS28, knock-in reporter) PMID:24194600; (TS23, RNA in situ)
- Shisa4: (TS28, knock-in reporter) PMID:24194600
- Akip1: (TS28, knock-in reporter) PMID:24194600
- Tab2: (TS28, northern) PMID:12556483
- Spmip2: (TS28, knock-in reporter) PMID:24194600
- Mrpl32: (TS28, RT-PCR) PMID:32987154
- Sstr2: (TS28, RT-PCR)
- Hand2: (TS23, RNA in situ); (TS28, northern) PMID:7671815
- Ybx3: (TS28, RT-PCR) PMID:16954378; (TS28, western) PMID:16954378
- Lhfpl1: (TS28, RT-PCR) PMID:26964900
- Cenpu: (TS28, RT-PCR) PMID:15116101; (TS28, western) PMID:15116101; 2 more
- Sfxn5: (TS28, knock-in reporter) PMID:24194600
- Por: (TS23, RNA in situ) PMID:21267068; (TS21, immunohistochemistry) PMID:19793088; 1 more
- Nrg1: (TS20, immunohistochemistry) PMID:10545246; (TS23, RNA in situ) PMID:21267068; 1 more
- Pierce1: (TS28, RT-PCR) PMID:27305836
- Tlr2 (toll-like receptor 2): (TS28, RT-PCR)
- Grm6: (TS28, knock-in reporter) PMID:24194600
- Tmub2: (TS28, knock-in reporter) PMID:24194600
- Bfsp1: (TS28, knock-in reporter) PMID:24194600
- Agtrap: (TS28, RT-PCR) PMID:27914912
- Gtf2a1: (TS28, RT-PCR) PMID:16412700
- Vmn2r-ps57: (TS28, RT-PCR) PMID:9344650
- Cox7a2: (TS28, northern) PMID:9615220
- Itgb8: (TS28, knock-in reporter) PMID:24194600; (TS23, RNA in situ) PMID:21267068; 1 more
- Cd55: (TS28, knock-in reporter) PMID:24194600; (TS28, RT-PCR)
- Cyb5d1: (TS28, knock-in reporter) PMID:24194600
- Six1: (TS25, knock-in reporter) PMID:12783782; (TS23, RNA in situ)
- Sulf2: (TS28, RT-PCR) PMID:17593974; (TS21, RNA in situ) PMID:16844427
- Polr2h: (TS28, knock-in reporter) PMID:24194600; (TS23, RNA in situ) PMID:21267068
- Gdf10: (TS28, knock-in reporter) PMID:24194600
- Fhod1: (TS28, RT-PCR) PMID:26272686
- Pink1 (PTEN induced putative kinase 1): (TS28, northern) PMID:20068297; (TS28, knock-in reporter) PMID:24194600; 1 more
- Mir92-1: (TS28, RT-PCR) PMID:17597072
- Hmgn3: (TS23, RNA in situ)
- Cenpb (centromere protein B): (TS23, RNA in situ)
- Pglyrp1: (TS23, RNA in situ)
- Paics: (TS20, RNA in situ); (TS20, RNA in situ) PMID:19334288
- Mettl3: (TS23, RNA in situ)
- Itpripl2: (TS23, RNA in situ)
- Tulp3 (TUB like protein 3): (TS28, knock-in reporter) PMID:24194600
- Apom: (TS28, RT-PCR) PMID:15102887
- Atg7: (TS28, RT-PCR) PMID:31059511
- Adnp2: (TS23, RNA in situ); (TS28, RT-PCR) PMID:18179478
- Cyp2e1: (TS28, RT-PCR) PMID:15752708; (TS28, knock-in reporter) PMID:24194600
- Mir34c: (TS28, RT-PCR) PMID:24982181
- Amhr2: (TS20, RT-PCR) PMID:32274496; (TS23, RT-PCR) PMID:32274496; 3 more
- Arhgef9 (CDC42 guanine nucleotide exchange factor 9): (TS23, RT-PCR) PMID:32274496; (TS21, RT-PCR) PMID:32274496; 2 more
- Vwf: (TS20, RT-PCR) PMID:19864314
- Acadm (acyl-Coenzyme A dehydrogenase, medium chain): (TS23, RNA in situ); (TS28, knock-in reporter) PMID:24194600
- Tex19.1: (TS26, RT-PCR) PMID:18096721; (TS23, RT-PCR) PMID:18096721; 6 more
- Hoxa9: (TS22, RNA in situ); (TS23, RNA in situ); 1 more
- Myog: (TS23, RNA in situ)
- Fhl3: (TS23, RNA in situ)
- Ninj1: (TS23, RNA in situ)
- Ipp: (TS28, knock-in reporter) PMID:24194600
- Lef1: (TS28, knock-in reporter) PMID:24194600; (TS23, RNA in situ)
- Pou2f2 (POU domain, class 2, transcription factor 2): (TS28, RNA in situ) PMID:1550677; (TS23, RNA in situ)
- Pum1: (TS28, RT-PCR) PMID:16009965
- Slc7a8: (TS28, knock-in reporter) PMID:24194600; (TS28, RT-PCR); 1 more
- Rfx4: (TS28, northern) PMID:12925582; (TS23, RNA in situ)
- Tnfrsf1b (tumor necrosis factor receptor superfamily, member 1b): (TS23, RNA in situ)
- Fgf7: (TS28, knock-in reporter) PMID:24194600
- Cbln3: (TS28, knock-in reporter) PMID:24194600
- Lmbr1l: (TS28, knock-in reporter); (TS28, RT-PCR)
- Mapk8ip1: (TS28, northern) PMID:9235893; (TS28, northern) PMID:11390367
- Thbs4: (TS28, RT-PCR)
- Nr2f1: (TS28, knock-in reporter) PMID:24194600
- Kat8: (TS27, northern) PMID:17517537; (TS28, northern) PMID:17517537
- Nek3: (TS28, northern) PMID:10393247
- Carf: (TS28, knock-in reporter) PMID:24194600
- Col4a1: (TS28, northern) PMID:8562707; (TS27, northern) PMID:8562707; 2 more
- Osbpl3: (TS28, RT-PCR) PMID:12215260
- Zfp628: (TS23, RNA in situ)
- Rfc1: (TS23, RNA in situ); (TS28, knock-in reporter) PMID:24194600
- Il12a: (TS28, knock-in reporter) PMID:24194600
- Pak1: (TS28, knock-in reporter) PMID:24194600
- Acsl5: (TS28, knock-in reporter) PMID:24194600
- Rnf112: (TS28, knock-in reporter) PMID:24194600
- Ndrg4: (TS28, knock-in reporter) PMID:24194600
- Nt5dc3: (TS28, western) PMID:15827139
- Arhgap20: (TS27, RT-PCR) PMID:17567914
- Gli1: (TS23, RNA in situ); (TS23, RT-PCR) PMID:32274496; 11 more
- Lpar5: (TS28, northern) PMID:16774927
- Agl (amylo-1,6-glucosidase, 4-alpha-glucanotransferase): (TS28, knock-in reporter) PMID:24194600
- Msi2: (TS28, immunohistochemistry) PMID:24671879; (TS28, northern) PMID:11588182; 5 more
- Hdc: (TS28, RT-PCR) PMID:27914912
- Fmn2: (TS28, RT-PCR) PMID:26272686; (TS28, northern) PMID:10781961
- Foxj2: (TS28, northern) PMID:11025217; (TS23, RNA in situ); 2 more
- Faim: (TS28, northern) PMID:11483211
- Cdkn2b (cyclin dependent kinase inhibitor 2B): (TS22, RT-PCR) PMID:23034635; (TS22, RT-PCR) PMID:19864318; 7 more
- Dram2: (TS28, knock-in reporter) PMID:24194600
- 4933421I07Rik: (TS28, RT-PCR) PMID:27914912
- C9orf72: (TS28, knock-in reporter) PMID:24194600
- Fosl1: (TS28, RT-PCR) PMID:9115712
- Anapc11: (TS23, RNA in situ)
- Sall4: (TS28, northern) PMID:12826753; (TS28, RT-PCR) PMID:22572102; 3 more
- H3f3b (H3.3 histone B): (TS28, RT-PCR) PMID:26159997; (TS28, knock-in reporter) PMID:24194600
- Mycn: (TS28, northern) PMID:3840574; (TS28, RT-PCR) PMID:24982181; 1 more
- Tbk1: (TS23, RNA in situ)
- Cebpd: (TS28, northern) PMID:12175512
- Adgre5: (TS28, knock-in reporter); (TS28, RT-PCR)
- Brd4: (TS23, RNA in situ)
- D11Pas30: (TS28, RT-PCR) PMID:12383505
- Brk1: (TS28, northern) PMID:20861187; (TS28, knock-in reporter) PMID:20861187
- Rbl2: (TS24, RT-PCR) PMID:28107452; (TS24, RT-PCR) PMID:19864318; 6 more
- Ston1 (stonin 1): (TS23, RNA in situ)
- Slc27a1: (TS28, northern) PMID:9671728
- Msh5: (TS28, northern) PMID:10556423; (TS28, RT-PCR) PMID:10556423; 1 more
- Suv39h1: (TS28, western) PMID:11094092; (TS23, RNA in situ); 1 more
- Tbrg1: (TS28, northern) PMID:7654366
- Nlrp9b: (TS28, knock-in reporter) PMID:24194600
- Ntaq1 (N-terminal glutamine amidase 1): (TS28, knock-in reporter) PMID:24194600
- Kcnc1: (TS28, RT-PCR) PMID:18603407
- Anks1b: (TS20, RT-PCR) PMID:41255714; (TS22, RT-PCR) PMID:41255714
- Prodh: (TS28, RT-PCR) PMID:14614146
- Nup37: (TS28, knock-in reporter) PMID:24194600
- Ifitm1: (TS25, RT-PCR) PMID:14516695; (TS28, RT-PCR) PMID:14516695; 3 more
- Nrsn1: (TS28, knock-in reporter) PMID:24194600
- Rab11fip4: (TS28, RT-PCR) PMID:17089410
- Pot1b: (TS28, RT-PCR) PMID:16839877; (TS28, RT-PCR) PMID:17053789
- Ccr2: (TS28, RT-PCR)
- Upf2: (TS27, RT-PCR) PMID:27149259; (TS26, RT-PCR) PMID:27149259; 4 more
- Ca7: (TS28, knock-in reporter) PMID:24194600
- D11Pas61: (TS28, RT-PCR) PMID:12383505
- Snapc1: (TS28, knock-in reporter) PMID:24194600
- Zfp398: (TS23, RNA in situ)
- Rab43: (TS28, knock-in reporter) PMID:24194600
- Ube2b (ubiquitin-conjugating enzyme E2B): (TS28, knock-in reporter) PMID:24194600
- Fam186b: (TS28, knock-in reporter) PMID:24194600
- Bbox1: (TS28, knock-in reporter) PMID:24194600
- St8sia3: (TS28, RT-PCR) PMID:10381338; (TS28, northern) PMID:7782326
- Cop1: (TS23, RNA in situ)
- Dlx1: (TS23, RNA in situ)
- Slc35a3: (TS24, RT-PCR) PMID:17332066; (TS26, RT-PCR) PMID:17332066; 2 more
- Fem1a: (TS28, northern) PMID:9828124
- Pmaip1: (TS21, RNA in situ) PMID:19334288; (TS21, RNA in situ); 1 more
- Ptms: (TS28, knock-in reporter) PMID:24194600
- Dnajc2: (TS28, RT-PCR)
- En1: (TS28, RT-PCR); (TS23, RNA in situ)
- Jph3: (TS28, northern) PMID:14559359
- Hes3 (hes family bHLH transcription factor 3): (TS23, RNA in situ)
- Fndc3b: (TS28, knock-in reporter) PMID:24194600
- Tmem161b: (TS28, knock-in reporter) PMID:24194600
- Trpc6: (TS28, knock-in reporter) PMID:24194600
- Zfp335os: (TS23, RT-PCR) PMID:24048575; (TS20, RT-PCR) PMID:24048575; 2 more
- Med13: (TS28, northern) PMID:12093747
- Pitx2: (TS28, northern) PMID:9147650; (TS28, knock-in reporter) PMID:24194600; 4 more
- Mir127 (microRNA 127): (TS28, RT-PCR) PMID:29337408
- Ryr2: (TS28, knock-in reporter) PMID:24194600
- Zmym3: (TS23, RNA in situ); (TS28, RT-PCR) PMID:10662551; 1 more
- B3galnt1 (UDP-GalNAc:betaGlcNAc beta 1,3-galactosaminyltransferase, polypeptide 1): (TS28, RT-PCR) PMID:17431699; (TS28, RT-PCR)
- Rnf135 (ring finger protein 135): (TS23, RNA in situ)
- Slc35g1: (TS28, knock-in reporter) PMID:24194600
- Sh2d7: (TS28, knock-in reporter) PMID:24194600
- Ncstn: (TS23, RNA in situ)
- Nif3l1: (TS23, RNA in situ); (TS28, northern) PMID:11124544
- Nme1: (TS28, northern) PMID:12383506; (TS28, northern) PMID:10452942; 1 more
- Cacna1e: (TS28, RT-PCR) PMID:12060068
- Dmrta2: (TS21, RT-PCR) PMID:12609607; (TS21, RT-PCR) PMID:25082981; 12 more
- Ehd1: (TS28, northern) PMID:10395801
- Ddx20: (TS28, northern) PMID:10767334
- Stmn4: (TS28, knock-in reporter) PMID:24194600
- Pard3: (TS28, knock-in reporter) PMID:24194600
- Nodal: (TS23, western) PMID:23034635; (TS20, RT-PCR) PMID:22396454; 13 more
- Serpinb5: (TS28, knock-in reporter) PMID:24194600
- Abhd3: (TS28, RT-PCR) PMID:11922611
- Fasl: (TS28, western) PMID:9126971; (TS28, RT-PCR) PMID:9126971; 1 more
- Pate4: (TS28, knock-in reporter) PMID:24194600
- Tpte: (TS28, RT-PCR) PMID:12466854
- Phb2: (TS23, RNA in situ)
- Akr1b7: (TS27, northern) PMID:12914526; (TS28, northern) PMID:12914526; 4 more
- Septin4: (TS28, RT-PCR) PMID:22575789
- Pkib: (TS28, RT-PCR)
- Dnajc14: (TS28, knock-in reporter) PMID:24194600
- Ube2t: (TS23, RNA in situ) PMID:21267068
- Zbtb38: (TS23, RNA in situ)
- Lepr: (TS28, knock-in reporter) PMID:24194600; (TS28, northern) PMID:8616721; 1 more
- Mtus1: (TS23, RNA in situ)
- Fancl: (TS28, RT-PCR) PMID:12417526
- Cd34: (TS21, RNA in situ); (TS23, RNA in situ) PMID:21267068; 1 more
- Map2k4: (TS28, northern) PMID:7997269
- Tert: (TS28, western) PMID:9724727; (TS28, RNase protection) PMID:9582020; 2 more
- Pcmtd1: (TS23, RNA in situ) PMID:21267068
- Smad4: (TS28, RT-PCR) PMID:24982181; (TS28, RT-PCR) PMID:27265621; 3 more
- Mir96: (TS21, RT-PCR) PMID:23946534
- Map4k5: (TS28, knock-in reporter) PMID:24194600
- Txnip: (TS28, knock-in reporter) PMID:24194600
- Atp11a: (TS28, northern) PMID:11015572
- Crlf3: (TS23, RNA in situ)
- Oxnad1: (TS23, RNA in situ)
- Insl5: (TS28, RT-PCR); (TS28, RT-PCR) PMID:27069866
- Frk: (TS28, RT-PCR)
- Celf4: (TS28, northern) PMID:12438720
- Sdcbp: (TS23, RNA in situ)
- Chd8: (TS28, RT-PCR) PMID:27602517; (TS23, RNA in situ); 1 more
- Coq6: (TS28, knock-in reporter) PMID:24194600
- Elmo1: (TS28, RT-PCR) PMID:31521773
- Pdia3: (TS28, RT-PCR)
- Fbxo11: (TS23, RNA in situ)
- Rad51ap1: (TS28, knock-in reporter) PMID:24194600
- Mrgprd: (TS28, knock-in reporter) PMID:24194600
- Mgat4f: (TS28, knock-in reporter) PMID:24194600
- Elovl4 (ELOVL fatty acid elongase 4): (TS28, RT-PCR) PMID:15028285
- Cnot9: (TS28, western) PMID:21741365
- Rnf139 (ring finger protein 139): (TS23, RNA in situ)
- Tatdn2: (TS28, knock-in reporter) PMID:24194600
- L3mbtl2: (TS28, northern) PMID:14597177; (TS28, northern) PMID:22770845
- Gfi1b: (TS28, knock-in reporter) PMID:24194600
- Elob: (TS21, RNA in situ); (TS21, RNA in situ) PMID:19334288
- Ccne1: (TS21, RT-PCR) PMID:25142465
- Tmem14c: (TS28, northern) PMID:25157825; (TS28, RT-PCR) PMID:25157825
- Hbq1a: (TS28, knock-in reporter) PMID:24194600
- Zfp51: (TS23, RNA in situ); (TS28, northern) PMID:10384051
- Aff4: (TS28, northern) PMID:16024815; (TS27, RT-PCR) PMID:16024815; 2 more
- Spdye4b: (TS28, knock-in reporter) PMID:24194600
- Ermp1 (endoplasmic reticulum metallopeptidase 1): (TS28, knock-in reporter) PMID:24194600
- Hormad2: (TS28, RT-PCR) PMID:23039116; (TS28, RT-PCR) PMID:21079677; 2 more
- Vamp7: (TS28, northern) PMID:10564831
- Foxb2: (TS28, RNase protection) PMID:7689224
- Syn3: (TS28, knock-in reporter) PMID:24194600
- Amdhd1: (TS28, knock-in reporter) PMID:24194600
- Itgb1: (TS28, western) PMID:21711689; (TS20, immunohistochemistry) PMID:10079228; 1 more
- Itch (itchy, E3 ubiquitin protein ligase): (TS28, knock-in reporter) PMID:24194600
- Fcgrt: (TS23, RNA in situ)
- Adipor2: (TS28, RT-PCR); (TS23, RNA in situ); 2 more
- Smarcc2: (TS23, RNA in situ)
- Actl7b: (TS28, knock-in reporter) PMID:24194600
- Asf1a: (TS28, knock-in reporter) PMID:24194600; (TS28, RT-PCR) PMID:21987787; 1 more
- Crebbp: (TS23, RNA in situ)
- Cspg4: (TS28, knock-in reporter) PMID:24194600
- Rtn4r: (TS28, RT-PCR) PMID:14614146; (TS28, knock-in reporter) PMID:24194600
- Rbp1: (TS21, RNA in situ); (TS28, RT-PCR) PMID:11022035; 6 more
- Phf6: (TS28, northern) PMID:17698420; (TS28, immunohistochemistry) PMID:17698420
- Extl2: (TS28, northern) PMID:10965119; (TS28, northern) PMID:23395820; 1 more
- Slc44a1: (TS23, RNA in situ) PMID:21267068
- Cdh9: (TS28, RT-PCR) PMID:8879495
- Slc25a37: (TS28, northern) PMID:16511496
- Cyba (cytochrome b-245, alpha polypeptide): (TS23, RNA in situ)
- Pbx4: (TS28, RT-PCR) PMID:11335119; (TS23, RNA in situ); 1 more
- Unc5c: (TS28, RT-PCR) PMID:22154806
- Btnl1: (TS28, knock-in reporter) PMID:24194600
- Nrgnos: (TS28, RT-PCR) PMID:20693275
- Ccl1: (TS23, RNA in situ)
- Lsm14a: (TS28, western) PMID:17189423; (TS27, western) PMID:17189423; 1 more
- Rapgef1: (TS28, RT-PCR) PMID:39141165; (TS28, knock-in reporter) PMID:24194600; 1 more
- Zfp40: (TS28, knock-in reporter) PMID:24194600; (TS28, northern) PMID:8432396; 1 more
- Klhl40: (TS23, RNA in situ)
- Mtif2: (TS23, RNA in situ) PMID:21267068
- Neurog1 (neurogenin 1): (TS23, RNA in situ)
- Klhl21: (TS23, RNA in situ)
- Fndc4: (TS28, northern) PMID:12384288; (TS28, knock-in reporter) PMID:24194600
- Pla2g5: (TS23, RNA in situ) PMID:21267068; (TS28, northern) PMID:10531313
- Ppp2cb: (TS23, RNA in situ); (TS28, knock-in reporter) PMID:24194600
- Stat1: (TS28, RT-PCR)
- Slc29a1: (TS23, RNA in situ) PMID:21267068; (TS28, northern) PMID:11027664; 1 more
- Myl9 (myosin, light polypeptide 9, regulatory): (TS21, RNA in situ); (TS21, RNA in situ) PMID:19334288
- Rpl5 (ribosomal protein L5): (TS28, northern) PMID:12051830; (TS26, northern) PMID:12051830
- Chst8: (TS28, knock-in reporter) PMID:24194600
- Pcnx3: (TS28, knock-in reporter) PMID:24194600
- Mak16: (TS20, RNA in situ); (TS20, RNA in situ) PMID:19334288
- Polr1g: (TS28, knock-in reporter) PMID:24194600
- Agtr2: (TS21, RT-PCR) PMID:19864314
- Casp12: (TS28, knock-in reporter); (TS28, RT-PCR)
- Vdac1: (TS28, western) PMID:19646951
- Tmbim7: (TS28, knock-in reporter) PMID:24194600
- Kazald1: (TS22, RT-PCR) PMID:32274496; (TS23, RNA in situ); 3 more
- Osr2 (odd-skipped related 2): (TS28, RT-PCR) PMID:23872338; (TS28, RT-PCR) PMID:15670784
- Akirin1-ps: (TS23, RT-PCR) PMID:24048575; (TS20, RT-PCR) PMID:24048575; 2 more
- Dlx6: (TS22, RT-PCR) PMID:18276760; (TS20, RT-PCR) PMID:18276760; 2 more
- Adipor1: (TS28, knock-in reporter) PMID:24194600; (TS28, knock-in reporter); 2 more
- Rtl5: (TS28, RT-PCR) PMID:15716091
- Arid3b: (TS23, RNA in situ)
- Dram1 (DNA-damage regulated autophagy modulator 1): (TS28, knock-in reporter) PMID:24194600
- Canx (calnexin): (TS21, RNA in situ); (TS21, RNA in situ) PMID:19334288
- Neurl1a (neuralized E3 ubiquitin protein ligase 1A): (TS28, RT-PCR) PMID:11997106; (TS28, northern) PMID:11585928
- Dmrtc1c1: (TS23, RNA in situ); (TS22, RNA in situ); 4 more
- Rgl2: (TS28, RT-PCR) PMID:15112104; (TS28, RT-PCR); 1 more
- Atp6v0d1: (TS28, northern) PMID:12527205; (TS28, RT-PCR); 1 more
- 5430410E06Rik: (TS20, RT-PCR) PMID:22844512; (TS21, RT-PCR) PMID:22844512
- Fyttd1: (TS20, RNA in situ); (TS20, RNA in situ) PMID:19334288
- Traf7: (TS23, RNA in situ)
- Acvr1: (TS28, northern) PMID:7577669; (TS28, knock-in reporter) PMID:24194600
- Zfp322a: (TS23, RNA in situ)
- Actn2: (TS28, RT-PCR) PMID:15072553
- Lrrc32: (TS28, northern) PMID:8840187
- Cib1: (TS28, northern) PMID:17975111; (TS28, northern) PMID:10051332; 1 more
- Fer1l4: (TS28, knock-in reporter) PMID:24194600
- D11Pas23: (TS28, RT-PCR) PMID:12383505
- Crybg1: (TS28, northern) PMID:9716656
- Gmppa: (TS28, northern) PMID:24035193
- Hmg20a: (TS23, RNA in situ) PMID:21267068; (TS23, RNA in situ)
- Fmc1: (TS28, knock-in reporter) PMID:24194600
- Pin1: (TS27, immunohistochemistry) PMID:12810604
- Snw1: (TS23, RNA in situ); (TS23, RNA in situ) PMID:21267068
- Gad2: (TS28, RT-PCR) PMID:25322942; (TS28, RT-PCR); 1 more
- Slc25a1: (TS28, RT-PCR) PMID:14614146; (TS28, knock-in reporter) PMID:24194600
- Bard1: (TS23, RNA in situ); (TS28, northern) PMID:9798686
- Cyp20a1: (TS28, RT-PCR) PMID:12745259
- Zfp180: (TS23, RNA in situ)
- Nrgn (neurogranin): (TS28, RT-PCR) PMID:20693275
- Hif3a: (TS23, RNA in situ)
- Bysl: (TS28, RT-PCR) PMID:17242206
- Tafa1: (TS28, knock-in reporter) PMID:24194600
- Stxbp2: (TS23, RNA in situ) PMID:21267068
- Drd2: (TS28, RT-PCR)
- Atf1: (TS23, RNA in situ)
- Pola2: (TS28, knock-in reporter) PMID:24194600
- Col15a1: (TS28, northern) PMID:9339358
- Htra1: (TS21, RNA in situ) PMID:19334288; (TS21, RNA in situ)
- Tnfaip3: (TS23, RNA in situ)
- Bad: (TS28, RT-PCR)
- Cabp1: (TS28, knock-in reporter) PMID:24194600
- Zfpl1: (TS23, RNA in situ); (TS28, knock-in reporter) PMID:24194600
- Grik1: (TS28, knock-in reporter) PMID:24194600
- Daam2: (TS28, knock-in reporter) PMID:24194600; (TS23, RNA in situ); 1 more
- Rps28: (TS28, RT-PCR) PMID:15112104
- Kcnj14: (TS28, knock-in reporter) PMID:24194600
- Tmprss13: (TS28, RT-PCR)
- Mthfsl: (TS28, knock-in reporter) PMID:24194600
- Ism1: (TS28, RT-PCR) PMID:24675886
- Il15: (TS28, knock-in reporter) PMID:24194600
- Paox: (TS28, knock-in reporter) PMID:24194600; (TS28, RT-PCR) PMID:12660232
- Vsir: (TS28, northern) PMID:21768399; (TS28, knock-in reporter) PMID:24194600
- Gimap8: (TS28, knock-in reporter) PMID:24194600
- Polr2i: (TS23, RNA in situ)
- Prex1: (TS28, northern) PMID:15858067
- Nkx6-2: (TS23, RNA in situ)
- Nr0b1: (TS20, RT-PCR) PMID:30067986; (TS20, RT-PCR) PMID:15533830; 9 more
- Ca13 (carbonic anhydrase 13): (TS28, knock-in reporter) PMID:24194600
- Pigh: (TS28, knock-in reporter) PMID:24194600
- Akna: (TS23, RNA in situ)
- Adgra1 (adhesion G protein-coupled receptor A1): (TS28, knock-in reporter) PMID:24194600
- Hcrtr1: (TS28, RT-PCR); (TS28, RT-PCR) PMID:15256537
- Elp1: (TS28, northern) PMID:11747609
- Cidec: (TS28, RT-PCR)
- Gnl3: (TS23, RNA in situ) PMID:21267068
- Rtl9 (retrotransposon Gag like 9): (TS28, RT-PCR) PMID:15716091
- Reck: (TS21, RNA in situ)
- Memo1: (TS22, RNA in situ) PMID:12466854; (TS28, RT-PCR) PMID:12466854
- Trub1: (TS28, knock-in reporter) PMID:24194600
- Ppm1m: (TS28, northern) PMID:14654243; (TS28, knock-in reporter) PMID:24194600
- Hmgxb4: (TS23, RNA in situ)
- Cdk11b: (TS28, northern) PMID:2069872
- E2f5: (TS28, RT-PCR) PMID:24982181
- Mir17: (TS21, RT-PCR) PMID:20933514; (TS28, RT-PCR) PMID:20933514
- Cavin2: (TS23, RNA in situ)
- Sema6c: (TS28, RT-PCR); (TS23, RNA in situ); 1 more
- Slc6a12: (TS28, RT-PCR)
- Rcc1 (regulator of chromosome condensation 1): (TS28, RT-PCR) PMID:8842733; (TS26, RT-PCR) PMID:8842733
- Dcaf10: (TS28, knock-in reporter) PMID:24194600
- Itsn2: (TS28, knock-in reporter) PMID:24194600; (TS28, northern) PMID:12799088
- Itga8: (TS20, RT-PCR) PMID:32274496; (TS22, RT-PCR) PMID:32274496; 3 more
- Six5: (TS23, RNA in situ); (TS28, RT-PCR) PMID:9158137
- Kdg4: (TS28, RT-PCR) PMID:32987154
- Nmt2: (TS28, northern) PMID:15753093
- Mx1 (MX dynamin-like GTPase 1): (TS28, RT-PCR) PMID:12466854
- Map3k1: (TS28, RT-PCR)
- Jade2 (jade family PHD finger 2): (TS23, RNA in situ)
- Ube2o: (TS28, knock-in reporter) PMID:24194600
- Man1a: (TS28, northern) PMID:17121831
- Mir9-2: (TS28, RT-PCR) PMID:17597072
- Myof: (TS28, knock-in reporter) PMID:24194600
- Dyrk1a: (TS28, northern) PMID:11159515; (TS22, RNA in situ) PMID:12466854; 2 more
- Cd81: (TS22, RT-PCR) PMID:20168089
- Hcrtr2: (TS28, RT-PCR) PMID:15256537
- Usp26: (TS28, RT-PCR) PMID:21079677
- Sbno1 (strawberry notch 1): (TS28, RT-PCR) PMID:17045962; (TS28, knock-in reporter) PMID:24194600
- Bacc1: (TS21, RNA in situ); (TS28, knock-in reporter) PMID:24194600
- Cdnf: (TS28, RT-PCR) PMID:17611540; (TS28, western) PMID:17611540
- Bmal1: (TS23, RNA in situ)
- Csnk1d: (TS23, RNA in situ)
- Mbtd1: (TS28, northern) PMID:21252303
- Wnt11 (WNT family member 11): (TS28, RT-PCR) PMID:17055474; (TS28, RT-PCR); 4 more
- Zglp1: (TS28, northern) PMID:21123517; (TS28, RT-PCR) PMID:21123517
- Zbtb32: (TS28, knock-in reporter) PMID:24194600
- Fgf9: (TS22, RT-PCR) PMID:32274496; (TS22, RT-PCR) PMID:15533830; 21 more
- Entpd8 (ectonucleoside triphosphate diphosphohydrolase 8): (TS28, knock-in reporter) PMID:24194600
- Arl6: (TS28, RT-PCR) PMID:20333246
- Mpg: (TS28, RT-PCR) PMID:11062720; (TS28, northern) PMID:8838797; 1 more
- Panx2: (TS28, knock-in reporter) PMID:24194600
- Nrn1l: (TS28, knock-in reporter) PMID:24194600; (TS28, RT-PCR) PMID:18265009
- Sptbn2: (TS28, knock-in reporter) PMID:24194600
- Cacna1d: (TS28, RT-PCR) PMID:12060068
- Lmcd1: (TS21, RNA in situ)
- Uncx: (TS23, RNA in situ); (TS28, northern) PMID:8855241
- Tgif2: (TS27, RT-PCR) PMID:15749073; (TS26, RT-PCR) PMID:15749073; 2 more
- Mir761: (TS28, RT-PCR) PMID:35426065; (TS21, RT-PCR) PMID:35426065
- Mlh3: (TS28, RT-PCR) PMID:19014927; (TS28, knock-in reporter) PMID:24194600
- Rbak: (TS23, RNA in situ)
- Depdc5: (TS28, knock-in reporter) PMID:24194600
- Robo2: (TS22, RT-PCR) PMID:32274496; (TS20, RT-PCR) PMID:32274496; 2 more
- Sox10: (TS22, RT-PCR) PMID:25725066; (TS28, knock-in reporter) PMID:24194600; 4 more
- H3c6: (TS28, RT-PCR) PMID:26159997
- Slc25a4: (TS28, northern) PMID:9207786
- Clk1: (TS28, northern) PMID:9307018
- 4933409K07Rik: (TS21, RNA in situ) PMID:19334288; (TS21, RNA in situ); 1 more
- Cts6: (TS28, knock-in reporter) PMID:24194600
- Faiml: (TS28, RT-PCR) PMID:34326397
- Ap1g1: (TS28, knock-in reporter) PMID:24194600
- Ahi1: (TS28, western) PMID:18785627
- Sstr4: (TS28, RT-PCR); (TS28, knock-in reporter) PMID:24194600
- Col8a1: (TS28, knock-in reporter) PMID:24194600
- Gas1: (TS28, RT-PCR)
- Tsc22d1 (TSC22 domain family, member 1): (TS22, RNA in situ) PMID:11044607; (TS23, RNA in situ)
- Gnptg: (TS28, RT-PCR) PMID:15716021
- Pdlim3: (TS23, RNA in situ)
- Ndufs3: (TS23, RNA in situ) PMID:21267068
- Htr1f: (TS28, RT-PCR); (TS28, knock-in reporter) PMID:24194600
- Peg3: (TS28, RT-PCR) PMID:22154806; (TS22, RT-PCR) PMID:20168089; 2 more
- Scnn1b: (TS28, knock-in reporter) PMID:24194600; (TS21, RNA in situ)
- Svep1: (TS28, knock-in reporter) PMID:24194600
- Atp8b3: (TS28, RT-PCR) PMID:12652657
- Zkscan3: (TS23, RNA in situ)
- Xrcc6: (TS23, RNA in situ) PMID:21267068
- Cpsf4: (TS23, RNA in situ)
- Runx1t1: (TS28, northern) PMID:10022820; (TS28, knock-in reporter) PMID:24194600
- Cd4: (TS28, RT-PCR)
- Ska1: (TS21, RNA in situ)
- Nr1h3: (TS28, knock-in reporter) PMID:24194600
- Rn7sk: (TS28, RT-PCR) PMID:29091296
- Rb1: (TS27, immunohistochemistry) PMID:33929507; (TS21, RT-PCR) PMID:25142465; 10 more
- Pno1: (TS28, RNA in situ) PMID:23029399
- Slc9d1: (TS28, knock-in reporter) PMID:24194600
- Ddt (D-dopachrome tautomerase): (TS28, knock-in reporter) PMID:24194600; (TS21, RNA in situ) PMID:19334288; 1 more
- Ccn4: (TS23, RNA in situ)
- Mib1: (TS28, northern) PMID:15824097; (TS28, northern) PMID:16061358
- Gabpb1: (TS28, northern) PMID:15656975; (TS28, RT-PCR) PMID:15656975
- Scn11a (sodium channel, voltage-gated, type XI, alpha): (TS28, RT-PCR); (TS28, RT-PCR) PMID:10623609; 1 more
- Gpr151: (TS28, RT-PCR)
- Plekha8: (TS28, knock-in reporter) PMID:24194600
- Rps6kb1 (ribosomal protein S6 kinase B1): (TS23, RNA in situ)
- Aldh1a3: (TS28, knock-in reporter) PMID:24194600; (TS20, RT-PCR) PMID:19618468
- Lin28a (lin-28 homolog A): (TS28, western) PMID:25117712; (TS23, RNA in situ) PMID:21267068
- Rgs4 (regulator of G-protein signaling 4): (TS28, RT-PCR); (TS28, knock-in reporter)
- Cand1: (TS23, RNA in situ)
- Pla2g2f: (TS28, northern) PMID:10531313
- Atg5: (TS28, RT-PCR) PMID:31059511
- Sema6d: (TS28, northern) PMID:14715272
- Tmem106b: (TS28, knock-in reporter) PMID:24194600
- Cfap20: (TS28, northern) PMID:8688464
- Hdac4: (TS21, RT-PCR) PMID:25142465
- Pdha1: (TS28, RT-PCR) PMID:7510589
- Lbr: (TS28, northern) PMID:18621876
- Pik3cd: (TS23, RNA in situ)
- Snapc2 (small nuclear RNA activating complex, polypeptide 2): (TS23, RNA in situ)
- Plcb4: (TS23, RNA in situ); (TS28, knock-in reporter) PMID:24194600
- Spp1: (TS20, RT-PCR) PMID:16844427; (TS28, knock-in reporter) PMID:24194600
- Cd276: (TS28, RT-PCR) PMID:12906861
- Hrc (histidine rich calcium binding protein): (TS28, RT-PCR) PMID:15777620
- Slurp1: (TS28, knock-in reporter) PMID:24194600
- Mlc1: (TS28, knock-in reporter) PMID:24194600
- Srgap2: (TS28, northern) PMID:11672528
- Acvr2a: (TS28, northern) PMID:7748787; (TS28, RNA in situ) PMID:7748787; 1 more
- Ggnbp2: (TS26, RT-PCR) PMID:8842733; (TS28, RT-PCR) PMID:8842733; 1 more
- Comt: (TS28, RT-PCR) PMID:14614146; (TS28, knock-in reporter) PMID:24194600
- Dhx29: (TS28, knock-in reporter) PMID:24194600
- Dnaaf1: (TS28, RT-PCR) PMID:31107948; (TS28, western) PMID:24421334
- Cebpg: (TS21, RT-PCR) PMID:20962249; (TS23, RNA in situ)
- Slc4a2 (solute carrier family 4 (anion exchanger), member 2): (TS28, RT-PCR) PMID:26110920
- Spice1: (TS23, RNA in situ) PMID:21267068; (TS28, knock-in reporter) PMID:24194600
- Mrps26: (TS28, RT-PCR) PMID:32987154
- Lmo1: (TS23, RNA in situ)
- Adamts2: (TS20, RT-PCR) PMID:32274496; (TS22, RT-PCR) PMID:32274496; 2 more
- Ccny (cyclin Y): (TS28, western) PMID:27203244
- Fam53a: (TS20, RNA in situ)
- Rp2 (retinitis pigmentosa 2 homolog): (TS28, northern) PMID:9697692
- Uts2: (TS28, knock-in reporter) PMID:24194600
- Kcnj9 (potassium inwardly-rectifying channel, subfamily J, member 9): (TS28, knock-in reporter) PMID:24194600; (TS28, RT-PCR)
- Rian: (TS28, northern) PMID:19194500
- B3galt4: (TS28, RT-PCR) PMID:15112104
- 1700006J14Rik: (TS28, RT-PCR) PMID:24048575; (TS23, RT-PCR) PMID:24048575; 2 more
- Gbx1 (gastrulation brain homeobox 1): (TS28, knock-in reporter) PMID:24194600; (TS28, RT-PCR) PMID:18304314
- Adrm1: (TS23, RNA in situ)
- Gpr158: (TS28, RT-PCR) PMID:28851741
- Cyren: (TS28, knock-in reporter) PMID:24194600
- Ccne2 (cyclin E2): (TS21, RNA in situ); (TS21, RT-PCR) PMID:25142465; 1 more
- Lpp: (TS23, RNA in situ); (TS28, RT-PCR) PMID:19111675; 1 more
- Atoh1: (TS23, RNA in situ)
- Tjp1: (TS28, RT-PCR); (TS26, immunohistochemistry) PMID:26729464
- Fam184b: (TS28, knock-in reporter) PMID:24194600
- Msln: (TS28, northern) PMID:10733593
- Lsr: (TS28, RT-PCR) PMID:15265030; (TS28, northern) PMID:15265030; 2 more
- Kmt5c: (TS28, northern) PMID:18676810
- Tcn2: (TS21, RNA in situ)
- Med6: (TS23, RNA in situ)
- Nemf: (TS28, knock-in reporter) PMID:24194600
- Wtip: (TS28, knock-in reporter) PMID:24194600
- Pfn4: (TS28, knock-in reporter) PMID:24194600
- Rnf121: (TS28, knock-in reporter) PMID:24194600; (TS23, RNA in situ)
- Me1: (TS21, RNA in situ) PMID:19334288; (TS21, RNA in situ); 1 more
- Btg2 (BTG anti-proliferation factor 2): (TS28, knock-in reporter) PMID:24194600
- Snrpa1 (small nuclear ribonucleoprotein polypeptide A'): (TS28, northern) PMID:12036604
- Rnf43: (TS23, RNA in situ)
- Uba1: (TS24, RNase protection) PMID:8948595; (TS22, RNase protection) PMID:8948595; 6 more
- Zfp449: (TS23, RNA in situ)
- Elf2: (TS23, RNA in situ)
- Cox7b2 (cytochrome c oxidase subunit 7B2): (TS28, RT-PCR) PMID:34326397
- Ccdc50: (TS28, northern) PMID:17503326; (TS28, knock-in reporter) PMID:24194600
- Shc3: (TS28, RT-PCR)
- Pecam1: (TS22, immunohistochemistry) PMID:14561636; (TS20, immunohistochemistry) PMID:12835383; 7 more
- Mbnl2: (TS28, northern) PMID:12915312
- Mslnl: (TS28, knock-in reporter) PMID:24194600
- Cimip6: (TS28, knock-in reporter) PMID:24194600
- Pkdcc (protein kinase domain containing, cytoplasmic): (TS28, northern) PMID:19097194
- Ppp1r9a: (TS22, RT-PCR) PMID:20168089; (TS28, northern) PMID:12840045
- Ppp2r3d: (TS28, northern) PMID:9927208; (TS28, northern) PMID:18715506
- Tlcd4: (TS28, knock-in reporter) PMID:42087192
- Pank1: (TS21, RT-PCR) PMID:22844512; (TS20, RT-PCR) PMID:22844512
- Coro1a: (TS28, knock-in reporter) PMID:24194600
- Cry2: (TS22, RT-PCR) PMID:20168089
- Cx3cl1: (TS23, RNA in situ) PMID:21267068
- Pcdh18: (TS28, knock-in reporter) PMID:24194600; (TS21, immunohistochemistry) PMID:28760667
- Hotair: (TS21, RT-PCR) PMID:35426065; (TS28, RT-PCR) PMID:35426065
- Strap (serine/threonine kinase receptor associated protein): (TS28, northern) PMID:9856985
- Prkce (protein kinase C, epsilon): (TS23, RNA in situ)
- Gabrq: (TS28, RT-PCR)
- Foxp1: (TS28, knock-in reporter) PMID:24194600; (TS28, RT-PCR) PMID:24982181
- Tbx1: (TS23, RNA in situ); (TS28, RT-PCR) PMID:11709542; 4 more

Identifier: EMAPA:17972
Parent terms: is a gonad; is a organ; is a male reproductive gland or organ; part of male reproductive system
Child terms with annotated genes: mediastinum testis (3); rete testis (27); seminiferous cord (806); interstitium of the testis (307); tunica albuginea of testis (18); primary sex cord (928); developing vasculature of testis (56); vasculature of testis (26); seminiferous tubule (775); testis cortical region (7); testis medullary region (6); testis mesenchyme (48); testis epithelium (83)
